Organism: Homo sapiens
Source: Harmonizome dataset Pathway Commons Protein-Protein Interactions
Set type: interacting protein
Association: protein-protein associations from low-throughput or high-throughput protein-protein interaction data
Measurement: association by data aggregation

Genes (4):
GIP, BAG3, UBC, GCG

Gene list: GPR119
G protein-coupled receptor 119. This gene encodes a member of the rhodopsin subfamily of G-protein-coupled receptors that is expressed in the pancreas and gastrointestinal tract. The encoded protein is activated by lipid amides including lysophosphatidylcholine and oleoylethanolamide and may be involved in glucose homeostasis. This protein is a potential drug target in the treatment of type 2 diabetes.[provided by RefSeq, Jan 2010] (NCBI Entrez Gene Database, 139760)
Link: http://www.ncbi.nlm.nih.gov/gene/139760
